Organism: Homo sapiens
Source: Enrichr library Enrichr Users Contributed Lists 2020
Set type: gene lists contributed by users
Resource: https://maayanlab.cloud/Enrichr

Genes (232):
PTPRK, CCL15, EGFR, PLXND1, NUDT2, ACACA, PMM1, HSD17B4, CYP19A1, F7, RNF10, NBAS, RREB1, ALOXE3, SLCO1B3, SLC25A25, SLC4A5, UBE2J2, NEK4, CHEK2, DUSP10, MATR3, DUSP9, ACOT12, IRAK1,
ARHGAP8, TPI1, SRF, CAMK1G, AQP7, CPVL, SIRPA, TLK2, GPNMB, PTK2B, CES3, MTMR10, ITIH1, SLC23A2, PTP4A1, MGAT5, ELL2, ACVR1, IL1R1, PPP2R1A, UGT2B10, SLC12A7, SFXN5, PAOX, SERPINA1,
SMARCA2, PEMT, MAP4K3, UGT2B7, SLCO1B7, TGOLN2, KCNQ2, ARHGAP26, THPO, MYO9B, CHID1, TRMT11, SERPINA10, TIMM13, CDK19, ST8SIA5, CCNL2, C1QTNF3, C1S, ZDHHC11B, ABCC2, ALDH4A1, YWHAE, SUCLG2, MAP2K7,
ITGA7, SLC45A3, ACADSB, SPEN, AFM, CD46, PIM1, SNRK, UGT2B28, ALAS2, KDM3A, RNF14, SNX4, COL6A3, ABLIM3, CYP3A5, DGKD, PTPN23, GRHPR, NPR2, MAP4K2, SLC9A6, PRKCE, MAT1A, ABCB4,
CDC14A, A2M, SLC8A3, SULT1B1, TCHP, ITIH4, ITIH3, STAT1, CALD1, TMEM62, FH, CAMSAP1, ITGA1, UGT2B4, P2RX1, IGF2R, GLRX5, SLCO1A2, TNS1, ACVRL1, SLC7A2, HSP90AB3P, SULT1E1, SLC17A7, POR,
SAMD8, SLC16A2, TNFSF14, JAK1, GAA, LCN2, RARA, TAF2, SLCO1B1, FGFR2, TIE1, GRB10, SHROOM1, SIL1, MCM8, TRIB3, KCNJ8, MAST2, STARD3, GJB1, TTYH3, KCNQ4, CCL23, BCR, FAM20C,
CYP3A43, SLC22A9, TXN2, GNB3, SDC1, SEPHS1, ECHS1, HSP90AB1, GBA2, TBC1D2B, ZDHHC11, EGR2, FLAD1, ROCK2, TNK2, PFKL, NCSTN, KRAS, ETNK2, ARK2C, TGFBI, ESR1, PPARG, AQP7P3, COXFA4,
ANO6, CACNA1I, IER3IP1, PPARGC1B, ITPR1, SLC22A23, CDK18, MAPK13, DBNL, STAB1, SPR, PIGV, PHKA2, SLC13A3, SORBS1, FAM171A1, AQP7B, ANLN, PIGU, GNB2, LAMB2, ERMP1, RRBP1, SLC5A1, UGT2B11,
PON3, NUP210, MARCO, ABCB8, KALRN, ISYNA1, SLC38A3, UGT2B17, INF2, UTP18, SCN1A, MUSK, GGCX, LAMA5, PEX14, SLC22A25, KMO, PTPRF, HMGCS2, GNAI2, NCOA6, SLC75A1, SLC25A11, UBR4, UGT2B15,
ATF6B, ITSN1, SLC22A10, CAMK2N1, KSR1, ACAA2, ABCB9

Gene list: UP-RE of AET1
